Organism: Mus musculus
Source: singleCellBase
Tissue: Cochlea

Markers, PMID 30063705 (1):
Plp

Markers, PMID 30063705 (1):
- Mpz (myelin protein zero)

Cell type: Schwann cells, Cochlea
Papers: High-resolution transcriptional dissection of in vivo Atoh1-mediated hair cell conversion in mature cochleae identifies Isl1 as a coreprogramming factor
